Organism: Mus musculus
Source: miEAA, miRWalk GO mature

microRNAs (20):
- mmu-let-7b-5p
- mmu-miR-124-3p
- mmu-miR-136-5p
- mmu-miR-149-5p
- mmu-miR-15a-5p
- mmu-miR-17-5p
- mmu-miR-190a-5p
- mmu-miR-19b-3p
- mmu-miR-223-3p
- mmu-miR-26a-5p
- mmu-miR-297a-5p
- mmu-miR-301b-3p
- mmu-miR-30e-5p
- mmu-miR-324-3p
- mmu-miR-340-5p
- mmu-miR-425-5p
- mmu-miR-541-5p
- mmu-miR-758-3p
- mmu-miR-7b-5p
- mmu-miR-9-5p

microRNA set: GO0030117 membrane coat
